regulation of TOR signaling (GO:0032006)
Caenorhabditis elegans, WormEnrichr library GO Biological Process 2018

Set type: genes annotated to a Gene Ontology biological process

Genes (12):
aak-1, aak-2, depd-5, kin-29, lmtr-2, nimk-1, nprl-2, nprl-3, pept-1, raga-1, ragc-1, rheb-1
